Phenotype: normal protein localization to new mitotic spindle pole body
Species: Schizosaccharomyces pombe
Database: PomBase single-locus phenotype annotations
Description: A cell phenotype observed in the vegetative growth phase of the life cycle in which the localization of a protein to the new mitotic spindle pole body is normal (i.e. indistinguishable from wild type).
Identifier: FYPO:0003330
Synonyms: normal asymmetric protein localization to new mitotic spindle pole body; normal protein localisation to new mitotic spindle pole body; normal protein localization to new mitotic SPB; normal protein localization to new spindle pole body during vegetative growth
Parent terms: is a normal protein localization during vegetative growth

Genes whose perturbation gives this phenotype (3):
- orb6 (serine/threonine protein kinase Orb6): orb6-25 (unknown, Not assayed or wild type, microscopy) PMID:16096637
- mor2 (morphogenesis protein Mor2): mor2-786 (nucleotide_mutation, Not assayed or wild type, microscopy) PMID:16096637
- nak1 (PAK-like kinase Nak1): nak1-125 (amino_acid_mutation, Not assayed or wild type, microscopy) PMID:16096637
